Organism: Mus musculus
Source: MSigDB 2026.2.Mm, GO biological process

Members (8):
- Atp7a (ATPase, copper transporting, alpha polypeptide)
- Dbh (dopamine beta hydroxylase)
- Epas1 (endothelial PAS domain protein 1)
- Gata3 (GATA binding protein 3)
- Hand2 (heart and neural crest derivatives expressed 2)
- Insm1 (insulinoma-associated 1)
- Kl (klotho)
- Th (tyrosine hydroxylase)

Gene list: GOBP_NOREPINEPHRINE_BIOSYNTHETIC_PROCESS
norepinephrine biosynthetic process
Exact source: GO:0042421
